Set: regulation of mitotic cell cycle, embryonic (GO:0009794)
Species: Caenorhabditis elegans
Database: WormEnrichr library GO Biological Process GeneRIF Predicted zscore
Set type: genes predicted for the term from their co-expression with genes already linked to it

Genes (200):
puf-6 puf-5 trcs-2 czw-1 C50E3.5 abi-1 pold-1 mcm-10 hcf-1 K09E3.7 rad-51 meg-2 cbd-1 cpg-1 tcab-1 srgp-1 vps-39 H04D03.2 zwl-1 ctf-4 mip-2 spn-4 brf-1 pash-1 klc-1
picc-1 patr-1 deps-1 efl-1 hcp-1 npp-14 gyg-2 cdk-1 sumv-1 cdc-25.1 hsr-9 scc-1 ergo-1 T22D1.5 meg-3 gpd-1 D1044.6 rmh-1 ent-5 isw-1 Y106G6H.6 ima-1 zyg-11 dscc-1 lotr-1
F33E11.3 meg-1 bath-42 sup-17 pole-1 mex-1 mex-5 zyg-12 Y24F12A.1 hpo-40 mes-1 drp-1 Y48G1C.8 hrde-1 mre-11 sun-1 tim-1 mig-5 rga-3 marc-3 plk-1 him-17 zen-4 cyk-4 cyb-2.2
sqv-5 R04D3.3 W06B4.1 usp28 pig-1 trcs-1 T05F1.2 rnp-8 npp-8 tbp-1 usip-1 mes-4 gon-4 nos-1 alg-5 ints-7 gld-3 daf-18 dut-1 oma-2 sep-1 spd-2 duo-3 puf-3 mbtr-1
cgh-1 pcn-1 ptr-2 zif-1 Y43E12A.3 mcm-4 F23D12.2 xnd-1 ubq-1 rif-1.1 egg-3 F10E9.3 npp-19 C50B6.3 era-1 snpc-1.2 F46B6.5 C27D9.1 fsn-1 meg-4 K12D12.5 tbc-2 pup-2 memi-1 W03C9.2
cdt-2 oops-1 B0205.9 lex-1 ufd-3 hira-1 orc-4 smc-6 mcm-6 C08F8.3 icp-1 samp-1 dnsn-1 orc-1 ani-1 C49F5.6 F02E8.4 C50F2.2 nasp-2 F26G1.1 rcor-1 ima-2 Y14H12B.2 F40F8.11 R09A8.2
dnj-5 spt-16 nemp-1 mcm-3 tbb-1 ifet-1 npp-9 snpc-4 puf-11 mcm-2 C27C12.3 gla-3 T07C4.3 npp-5 ulp-2 F52B5.2 gon-14 glp-1 F14D7.2 mex-6 puf-7 F56C9.6 T24D1.2 drsh-1 npp-10
ect-2 lin-54 cpb-3 dsh-2 mip-1 F31F6.2 har-2 wago-1 pqn-59 pgap-1 ced-3 H31G24.3 wee-1.3 ari-1.4 mcm-7 hop-1 citk-2 rnr-1 nefr-1 act-2 imb-2 ntl-2.2 wdr-5.3 F41G3.6 crml-1
